Organism: Mus musculus
Source: Alliance of Genome Resources disease annotations
Evidence codes: IEA electronic annotation; TAS traceable author statement

Associated genes (1):
- Cfap418 (cilia and flagella associated protein 418): implicated via orthology, IEA based on CFAP418 (Hsa) | implicated, TAS (Cfap418<em3Jyang>) PMID:29440555

Disease: cone-rod dystrophy 16
A cone-rod dystrophy that has material basis in homozygous or compound heterozygous mutation in the C8ORF37 gene on chromosome 8q22.
Identifier: DOID:0111022
Synonyms: CORD16
Parent terms: is a cone-rod dystrophy; is a retinitis pigmentosa
